Compound: Mosapride citrate
Species: Homo sapiens
Database: DSigDB
Evidence: ChEMBL activity

Targets (1):
- KDM4A (lysine demethylase 4A): Potency 50118.7 nM
